microRNA set: Mvb12b
Species: Mus musculus
Database: miEAA, miRTarBase mature

microRNAs (4):
- mmu-miR-3971
- mmu-miR-149-5p
- mmu-miR-544-5p
- mmu-miR-223-3p
